Gene list: LINC02483
Species: Homo sapiens
Database: Enrichr library lncHUB lncRNA Co-Expression
Set type: genes whose expression correlates most with the named gene across public RNA-seq samples
Resource: https://amp.pharm.mssm.edu/lnchub/

Genes (100):
USP17L26, USP17L5, OR2AP1, SVEP1, CCDC192, DPT, C1QTNF7, OR14J1, CCL24, PLAC9, OR4K13, SH3D19, OR8U3, ADAMTS5, OCSTAMP, COL15A1, ECM2, USP17L23, MEPE, RPS3A, BRF2, RRAS, OR4C46, NFILZ, GFRAL,
LHFPL7, CD300LG, PLIN1, PPIAL4G, PI16, OR2D2, OR5L2, OR8J3, COPZ2, IFITM5, FAM180B, USP17L21, C1QTNF2, USP17L24, USP17L20, IFNA4, PODN, OR10C1, OR13C8, OR1A2, LGALS4, USP17L22, CALHM5, ILK, FBN1,
CCL14, OR4X1, SPMIP10, ACVR1C, RPS14, ADIPOQ, KRTAP21-3, EBF1, USP17L19, OR5D13, OR6K6, TGFB1I1, DEFB128, COL6A2, CIDEC, RECK, CFD, USP17L25, OR5AS1, PCDH18, DCN, OR5W2, P3H1, SP7, ERLIN2,
OR1S2, MICOS10, MMP9, FSCN3, IBSP, CIDEA, LAMA4, USP17L29, USP17L13, OR1S1, TRARG1, TIPIN, USP17L18, USP17L27, PPIAL4C, OR13H1, APOBEC1, CD248, LINC03041, OR51I1, OR7G1, USP17L11, USP17L28, OLFML2B, RCN3
